Factor: AGO1 (argonaute RISC component 1) (part 1 of 6)
Species: Homo sapiens
Database: GTRD 20.06
Method: at least one ChIP-seq meta-cluster of the factor in the promoter, -1000 to +100 bp from the transcription start site

Bound genes (17603):
A1BG A1BG-AS1 A2M-AS1 A3GALT2 AAAS AACS AACSP1 AADAT AAGAB AAK1 AAMDC AAMP AANAT AAR2 AARS1 AARS2 AARSD1 AASDH AASDHPPT AASS AATBC AATF ABAT ABCA1 ABCA10
ABCA11P ABCA15P ABCA17P ABCA2 ABCA3 ABCA5 ABCA7 ABCA8 ABCB1 ABCB10 ABCB4 ABCB6 ABCB7 ABCB8 ABCB9 ABCC1 ABCC10 ABCC11 ABCC13 ABCC3 ABCC4 ABCC5 ABCC6 ABCC9 ABCD1
ABCD3 ABCD4 ABCE1 ABCF1 ABCF2 ABCF3 ABCG1 ABCG2 ABCG4 ABCG5 ABCG8 ABHD1 ABHD10 ABHD11 ABHD12 ABHD13 ABHD14A ABHD14A-ACY1 ABHD14B ABHD15 ABHD16A ABHD16B ABHD17A ABHD17B ABHD18
ABHD2 ABHD3 ABHD4 ABHD5 ABHD6 ABHD8 ABI1 ABI2 ABI3 ABITRAM ABL1 ABL2 ABLIM2 ABLIM3 ABR ABRACL ABRAXAS1 ABRAXAS2 ABT1 ABTB1 ABTB3 AC000035.1 AC000123.1 AC001226.1 AC002094.4
AC002128.1 AC002310.2 AC002310.4 AC002401.1 AC002470.1 AC002480.4 AC003101.2 AC003102.1 AC003982.1 AC003991.1 AC004156.1 AC004466.1 AC004471.1 AC004477.2 AC004528.1 AC004594.1 AC004597.1 AC004706.1 AC004771.2 AC004771.4 AC004803.1 AC004825.2 AC004839.2 AC004854.2 AC004895.1
AC004918.1 AC005005.3 AC005013.1 AC005082.1 AC005096.1 AC005197.1 AC005224.1 AC005225.2 AC005229.4 AC005253.1 AC005277.1 AC005288.1 AC005306.1 AC005332.1 AC005332.2 AC005332.4 AC005339.1 AC005342.1 AC005379.1 AC005381.1 AC005387.2 AC005391.1 AC005523.1 AC005544.2 AC005586.2
AC005606.2 AC005614.1 AC005625.1 AC005696.1 AC005696.2 AC005726.2 AC005746.1 AC005759.1 AC005779.2 AC005785.1 AC005786.2 AC005789.1 AC005837.4 AC005901.1 AC005920.1 AC005944.1 AC005954.2 AC006111.1 AC006116.9 AC006157.1 AC006238.1 AC006372.2 AC006435.1 AC006441.3 AC006449.1
AC006449.2 AC006449.6 AC006482.1 AC006511.4 AC006538.1 AC006547.2 AC007193.1 AC007250.1 AC007292.2 AC007292.3 AC007375.3 AC007405.2 AC007405.3 AC007493.2 AC007563.2 AC007631.1 AC007637.1 AC007656.2 AC007663.3 AC007686.3 AC007728.3 AC007834.1 AC007881.3 AC007923.4 AC007950.2
AC008026.3 AC008060.2 AC008115.1 AC008115.3 AC008403.3 AC008406.3 AC008438.2 AC008443.4 AC008525.2 AC008543.5 AC008551.1 AC008567.2 AC008569.1 AC008572.1 AC008608.2 AC008622.2 AC008635.1 AC008667.3 AC008667.4 AC008686.1 AC008734.2 AC008735.1 AC008735.2 AC008736.2 AC008738.1
AC008738.3 AC008738.5 AC008750.5 AC008760.2 AC008763.1 AC008764.6 AC008825.1 AC008878.4 AC008897.2 AC009061.1 AC009065.1 AC009065.7 AC009088.3 AC009097.2 AC009097.4 AC009118.2 AC009119.2 AC009120.2 AC009126.1 AC009133.2 AC009133.3 AC009133.4 AC009163.7 AC009309.1 AC009403.2
AC009407.1 AC009495.3 AC009522.1 AC009560.1 AC009570.1 AC009630.3 AC009704.2 AC009720.1 AC009812.1 AC009955.2 AC009955.3 AC009955.4 AC009961.1 AC010198.1 AC010205.1 AC010207.1 AC010271.2 AC010280.1 AC010319.3 AC010319.5 AC010325.2 AC010327.5 AC010335.1 AC010336.1 AC010336.3
AC010336.6 AC010422.2 AC010487.3 AC010504.1 AC010536.3 AC010542.4 AC010542.5 AC010618.2 AC010654.1 AC010719.1 AC010733.2 AC010735.2 AC010761.2 AC010761.4 AC010761.5 AC010761.6 AC010907.2 AC010913.1 AC010973.2 AC010976.1 AC010997.2 AC010997.5 AC011445.2 AC011461.1 AC011466.1
AC011468.5 AC011474.2 AC011481.1 AC011495.3 AC011498.1 AC011498.2 AC011498.6 AC011510.1 AC011511.3 AC011586.1 AC011815.1 AC011815.2 AC012150.1 AC012184.1 AC012306.2 AC012313.7 AC012313.9 AC012317.1 AC012339.1 AC012358.3 AC012368.1 AC012485.1 AC012508.1 AC012508.2 AC012557.1
AC012557.2 AC012615.1 AC012615.2 AC012615.5 AC012676.1 AC012676.3 AC013394.1 AC013565.3 AC013640.1 AC013726.1 AC013731.1 AC015712.1 AC015795.1 AC015802.1 AC015802.4 AC015813.1 AC015813.4 AC015849.2 AC015871.4 AC015912.3 AC015917.2 AC016027.1 AC016168.1 AC016257.1 AC016405.2
AC016586.1 AC016588.1 AC016700.3 AC016738.1 AC016773.1 AC016866.2 AC016876.3 AC016907.2 AC017083.1 AC017104.1 AC017104.3 AC017116.1 AC018521.3 AC018521.4 AC018553.2 AC018558.2 AC018653.3 AC018690.1 AC018730.1 AC018761.2 AC018761.4 AC018766.1 AC018926.2 AC019080.5 AC019103.1
AC019118.2 AC019131.1 AC019197.1 AC019254.1 AC020558.1 AC020659.2 AC020765.2 AC020907.4 AC020910.5 AC020922.4 AC020934.2 AC020978.4 AC021087.4 AC021188.1 AC021242.3 AC021534.1 AC021549.1 AC021594.2 AC021678.2 AC022007.1 AC022098.2 AC022098.4 AC022113.1 AC022144.1 AC022146.2
AC022154.1 AC022167.2 AC022364.1 AC022400.2 AC022400.4 AC022509.3 AC022613.2 AC022784.3 AC022916.1 AC023137.1 AC023389.1 AC023509.3 AC023790.2 AC023824.1 AC023830.2 AC024267.6 AC024575.1 AC024610.2 AC025048.1 AC025262.1 AC025283.2 AC025287.2 AC025580.3 AC025754.1 AC025766.1
AC025857.2 AC026191.1 AC026202.2 AC026202.3 AC026368.1 AC026458.2 AC026471.3 AC026471.4 AC026471.5 AC026495.1 AC026691.1 AC026803.2 AC026954.3 AC027031.2 AC027277.2 AC027279.2 AC027290.1 AC027307.1 AC027373.1 AC027449.1 AC027601.3 AC027601.4 AC027644.3 AC027682.2 AC027682.3
AC027682.5 AC027682.6 AC034102.3 AC034102.6 AC034102.7 AC034198.2 AC040174.1 AC040977.1 AC048341.2 AC051619.6 AC051619.8 AC053503.5 AC055717.2 AC055758.1 AC055811.3 AC061961.1 AC061975.4 AC063976.1 AC063977.6 AC064801.1 AC064805.1 AC064807.3 AC064834.1 AC066613.1 AC067750.1
AC067751.1 AC067930.1 AC067930.3 AC068025.1 AC068189.1 AC068205.1 AC068205.2 AC068385.1 AC068389.2 AC068473.2 AC068473.5 AC068580.1 AC068594.1 AC068724.1 AC068790.6 AC068831.6 AC068987.2 AC069185.1 AC069213.1 AC069287.2 AC069503.1 AC073046.1 AC073050.1 AC073263.1 AC073263.2
AC073314.1 AC073486.1 AC073508.3 AC073569.3 AC073842.2 AC073896.4 AC073957.2 AC074032.1 AC074044.1 AC074050.2 AC074050.3 AC074050.4 AC074099.1 AC074212.1 AC078846.1 AC078909.1 AC078929.1 AC079174.1 AC079305.1 AC079305.3 AC079313.2 AC079447.1 AC079610.1 AC079766.1 AC079790.1
AC079949.1 AC079949.2 AC080013.5 AC080188.1 AC083843.2 AC083862.2 AC083880.1 AC084018.1 AC084018.2 AC084024.3 AC084082.1 AC084125.1 AC084262.1 AC084809.1 AC084864.1 AC087164.1 AC087239.1 AC087276.2 AC087280.2 AC087289.1 AC087289.2 AC087289.5 AC087388.1 AC087623.2 AC087752.3
AC089999.1 AC090115.1 AC090164.2 AC090286.1 AC090360.1 AC090527.3 AC090607.5 AC090826.2 AC090844.2 AC090912.1 AC091045.1 AC091053.1 AC091133.3 AC091179.1 AC091212.1 AC091271.1 AC091564.5 AC091564.6 AC091946.2 AC091965.1 AC092118.2 AC092119.3 AC092127.1 AC092143.2 AC092171.4
AC092295.1 AC092431.1 AC092634.4 AC092675.2 AC092720.1 AC092807.3 AC092944.1 AC093152.1 AC093249.2 AC093503.1 AC093503.2 AC093512.1 AC093620.1 AC093627.3 AC093627.7 AC093702.1 AC093732.1 AC093904.1 AC096586.2 AC096649.1 AC096920.1 AC097358.2 AC097381.3 AC097534.1 AC097639.1
AC097724.1 AC098484.2 AC098828.2 AC098850.2 AC098934.4 AC099343.2 AC099508.1 AC099524.1 AC099786.3 AC099811.5 AC100778.3 AC100788.1 AC100791.1 AC100791.2 AC100791.3 AC100793.2 AC100801.1 AC100835.1 AC102953.2 AC103564.1 AC103702.1 AC103724.3 AC103952.1 AC104002.3 AC104123.1
AC104129.1 AC104135.1 AC104184.1 AC104187.1 AC104463.1 AC104472.1 AC104521.1 AC104532.2 AC104564.2 AC104564.3 AC104564.4 AC104662.2 AC104758.2 AC104985.2 AC105046.1 AC105105.4 AC105137.2 AC105219.2 AC105393.2 AC105935.1 AC106028.2 AC106739.1 AC106744.2 AC106782.5 AC106789.1
AC106820.4 AC106864.1 AC106886.3 AC108002.1 AC108102.1 AC108134.2 AC108449.3 AC108488.1 AC108865.1 AC109322.1 AC109454.2 AC110285.2 AC110285.4 AC110285.5 AC110285.6 AC110769.1 AC110769.2 AC111182.1 AC112219.2 AC112236.2 AC112907.1 AC112907.3 AC113133.1 AC113189.1 AC113391.1
AC114271.1 AC114341.1 AC114488.3 AC114489.1 AC114956.3 AC115099.1 AC115618.1 AC116021.1 AC116025.2 AC116351.2 AC117394.2 AC118553.1 AC118755.2 AC119403.1 AC119427.1 AC120024.1 AC120114.2 AC120498.2 AC120498.9 AC121338.2 AC121761.2 AC125494.1 AC125611.3 AC125807.2 AC126175.2
AC126696.1 AC126763.1 AC126773.6 AC127002.2 AC127024.5 AC127496.6 AC127537.1 AC128687.2 AC128709.1 AC129510.1 AC130343.2 AC130371.2 AC131212.1 AC131235.3 AC132217.1 AC132872.1 AC132872.3 AC132938.1 AC133539.1 AC133550.3 AC133552.5 AC133919.1 AC133919.2 AC134043.2 AC134312.3
AC134312.6 AC134349.1 AC134682.1 AC134772.1 AC135048.2 AC135048.3 AC135050.3 AC135050.5 AC135178.4 AC135782.2 AC135782.3 AC136475.2 AC136475.3 AC136475.4 AC136475.5 AC137590.1 AC137590.2 AC137630.3 AC137834.2 AC137894.1 AC137932.3 AC137936.1 AC138028.5 AC138028.6 AC138207.4
AC138466.1 AC138466.3 AC138512.1 AC138811.1 AC138904.3 AC138956.2 AC139149.1 AC139530.1 AC139887.1 AC139887.4 AC142472.1 AC144450.1 AC144831.1 AC145124.1 AC145207.1 AC145207.2 AC145285.3 AC145285.6 AC147067.1 AC147067.2 AC211433.2 AC211476.2 AC233280.1 AC233992.1 AC233992.3
AC239868.3 AC242426.2 AC242426.3 AC243547.2 AC243571.2 AC243585.2 AC243829.1 AC244453.2 AC244502.3 AC245052.1 AC245140.2 AC245884.1 AC245884.9 AC254629.1 AC254633.1 ACAA1 ACAA2 ACACA ACACB ACAD10 ACAD11 ACAD8 ACAD9 ACADM ACADS
ACADSB ACADVL ACAN ACAP1 ACAP2 ACAP3 ACAT1 ACAT2 ACBD3 ACBD4 ACBD5 ACBD7 ACCS ACD ACE ACER2 ACER3 ACHE ACIN1 ACKR2 ACLY ACO1 ACO2 ACOT1 ACOT11
ACOT13 ACOT2 ACOT7 ACOT8 ACOT9 ACOX1 ACOX2 ACOX3 ACOXL ACP1 ACP2 ACP4 ACP5 ACP6 ACSBG1 ACSF2 ACSF3 ACSL1 ACSL6 ACSS1 ACSS2 ACSS3 ACTA1 ACTA2 ACTB
ACTG1 ACTG1P25 ACTL6A ACTL6B ACTL8 ACTMAP ACTN1 ACTN1-DT ACTN3 ACTN4 ACTR10 ACTR1A ACTR1B ACTR2 ACTR3 ACTR3B ACTR3C ACTR5 ACTR6 ACTR8 ACVR1 ACVR1C ACVR2A ACVR2B ACVR2B-AS1
ACY1 ACY3 ACYP1 ACYP2 AD000671.3 ADA ADAD1 ADAD2 ADAD2-AS1 ADAM10 ADAM11 ADAM15 ADAM17 ADAM22 ADAM23 ADAM29 ADAM32 ADAM33 ADAM8 ADAM9 ADAMTS1 ADAMTS10 ADAMTS13 ADAMTS15 ADAMTS17
ADAMTS18 ADAMTS2 ADAMTS3 ADAMTS7 ADAMTS7P3 ADAMTS9 ADAMTS9-AS1 ADAMTS9-AS2 ADAMTSL2 ADAMTSL4 ADAMTSL4-AS2 ADAMTSL5 ADAP1 ADAP2 ADAR ADARB1 ADAT1 ADAT2 ADAT3 ADCK1 ADCK2 ADCK5 ADCY1 ADCY10P1 ADCY3
ADCY4 ADCY6 ADCY6-DT ADCY7 ADCY9 ADD1 ADD2 ADD3 ADD3-AS1 ADGRA1 ADGRA2 ADGRA3 ADGRB2 ADGRB3 ADGRD1 ADGRD2 ADGRE2 ADGRE3 ADGRE5 ADGRF3 ADGRG1 ADGRG3 ADGRG5 ADGRG6 ADGRL1
ADGRL1-AS1 ADGRV1 ADH5 ADHFE1 ADI1 ADIPOR1 ADIPOR2 ADISSP ADK ADM ADM5 ADNP ADNP-AS1 ADNP2 ADO ADORA2A ADORA3 ADPGK ADPRH ADPRM ADPRS ADRA1A ADRA1D ADRA2A ADRA2B
ADRA2C ADRM1 ADSL ADSS1 ADSS2 ADTRP AEBP1 AEBP2 AEN AF038458.2 AF111167.1 AF129075.2 AF129408.1 AF131216.4 AF213884.3 AFAP1L1 AFAP1L2 AFDN AFF1 AFF4 AFF4-DT AFG1L AFG2A AFG3L1P AFG3L2
AFMID AFTPH AGAP1 AGAP1-IT1 AGAP2 AGAP2-AS1 AGAP3 AGBL2 AGBL3 AGBL4 AGBL4-AS1 AGBL5 AGBL5-AS1 AGER AGFG1 AGFG2 AGGF1 AGGF1P8 AGK AGK-DT AGL AGMAT AGO1 AGO2 AGO3
AGPAT1 AGPAT2 AGPAT3 AGPAT4-IT1 AGPAT5 AGPS AGPS-DT AGRN AGT AGTPBP1 AGTR1 AGTRAP AGXT2 AHCTF1 AHCY AHCYL1 AHCYL2 AHCYP4 AHCYP7 AHDC1 AHI1 AHI1-DT AHNAK AHNAK2 AHR
AHRR AHSA1 AHSA2P AIDA AIF1L AIFM1 AIFM2 AIFM3 AIG1 AIG1P1 AIMP1 AIMP2 AIP AIRE AIRIM AJM1 AJUBA AK1 AK2 AK3 AK4 AK5 AK6 AK6P2 AK7
AK9 AKAIN1 AKAP1 AKAP1-DT AKAP10 AKAP11 AKAP12 AKAP13 AKAP17A AKAP19 AKAP2 AKAP5 AKAP7 AKAP8 AKAP8L AKAP9 AKIP1 AKIRIN1 AKIRIN2 AKNA AKR1A1 AKR1B1 AKR1C1 AKR1D1 AKR1E2
AKR7A2 AKT1 AKT1S1 AKT2 AKTIP AL008635.1 AL008718.2 AL008733.1 AL020996.1 AL020997.2 AL021368.1 AL021707.1 AL021707.3 AL021707.5 AL021707.6 AL021707.7 AL021878.2 AL022313.2 AL022323.2 AL022328.1 AL022328.3 AL023803.2 AL023803.3 AL023806.1 AL023881.1
AL031186.1 AL031432.3 AL031587.4 AL031600.3 AL031665.2 AL031668.1 AL031705.1 AL031710.2 AL031768.1 AL031848.1 AL031848.2 AL033528.2 AL034428.1 AL034548.1 AL035404.2 AL035420.3 AL049597.2 AL049612.1 AL049780.2 AL049796.1 AL049840.4 AL049874.3 AL050403.2 AL080276.2 AL096828.3
AL109614.1 AL109811.4 AL109838.1 AL109976.1 AL110503.1 AL110504.1 AL117328.2 AL117332.1 AL117335.1 AL117379.1 AL118522.1 AL118558.3 AL121578.3 AL121761.1 AL121781.1 AL121829.2 AL121906.1 AL121906.2 AL121944.1 AL121987.1 AL121992.2 AL132642.1 AL132655.2 AL132712.1 AL132855.1
AL132857.1 AL132989.1 AL133297.1 AL133396.2 AL133410.2 AL133467.2 AL133481.1 AL133551.1 AL135905.1 AL135960.1 AL136114.1 AL136131.2 AL136172.1 AL136295.2 AL136301.1 AL136307.1 AL136309.4 AL136526.1 AL136985.2 AL137009.1 AL137060.3 AL137078.1 AL137141.1 AL137798.1 AL137802.2
AL137856.1 AL138762.1 AL138831.1 AL138831.2 AL138885.2 AL138895.1 AL138916.1 AL138966.2 AL138995.1 AL139035.1 AL139099.4 AL139123.1 AL139130.1 AL139246.1 AL139246.5 AL139286.2 AL139288.1 AL139384.2 AL139412.1 AL139424.1 AL139807.1 AL157392.3 AL157414.2 AL157813.1 AL157888.1
AL157904.1 AL158151.3 AL158152.2 AL158211.3 AL158835.2 AL160291.1 AL160313.1 AL160411.1 AL161668.1 AL161729.1 AL161729.2 AL161772.1 AL161785.3 AL161937.1 AL161938.1 AL162231.2 AL162258.2 AL162274.1 AL162311.3 AL353593.1 AL353658.2 AL353689.2 AL353708.1 AL353708.3 AL353732.1
AL353771.1 AL353801.3 AL353803.4 AL354811.1 AL354813.1 AL354836.1 AL354861.3 AL354892.1 AL354919.2 AL354984.1 AL355001.2 AL355297.3 AL355490.2 AL355803.1 AL356017.1 AL356309.1 AL356310.1 AL356311.1 AL356441.1 AL356481.3 AL356488.2 AL356489.1 AL356652.1 AL356740.3 AL357033.3
AL357054.3 AL357078.1 AL357127.1 AL357314.1 AL357673.2 AL358472.4 AL358473.1 AL358613.2 AL358790.1 AL358933.1 AL359182.1 AL359258.2 AL359317.1 AL359397.1 AL359711.2 AL359764.1 AL359878.1 AL359915.1 AL360012.1 AL360181.1 AL365181.3 AL365205.3 AL365295.1 AL365330.1 AL365436.2
AL390195.2 AL390294.1 AL390816.2 AL390866.1 AL390961.1 AL391069.3 AL391262.1 AL392046.1 AL392172.1 AL442125.2 AL442128.2 AL445248.1 AL445490.1 AL445645.1 AL445685.1 AL449423.1 AL450344.3 AL450992.1 AL451007.2 AL451069.2 AL451085.1 AL499627.1 AL512274.1 AL512288.1 AL512380.2
AL512598.1 AL512604.3 AL512625.2 AL513190.1 AL513211.1 AL513320.1 AL583722.2 AL583722.3 AL583810.2 AL589739.1 AL590714.1 AL590787.1 AL591167.1 AL591845.1 AL591895.1 AL592071.1 AL592166.1 AL592211.1 AL592295.4 AL592424.1 AL592494.2 AL596087.3 AL596094.1 AL596442.2 AL604028.1
AL606970.2 AL611929.1 AL627171.1 AL645608.1 AL645608.2 AL645608.4 AL645608.8 AL645924.1 AL645939.4 AL645941.1 AL645941.3 AL662791.1 AL662844.3 AL662844.4 AL663074.1 AL669970.2 AL691403.2 AL691432.2 AL731577.2 AL732437.1 AL807752.2 AL807752.3 AL807752.5 AL844908.1 AL844908.2
AL928654.2 AL928921.1 ALAD ALAS1 ALCAM ALDH16A1 ALDH18A1 ALDH1A2 ALDH1B1 ALDH1L1 ALDH1L1-AS2 ALDH1L2 ALDH2 ALDH3A2 ALDH3B1 ALDH3B2 ALDH4A1 ALDH5A1 ALDH6A1 ALDH7A1 ALDH9A1 ALDOA ALDOC ALG1 ALG10
ALG10B ALG11 ALG12 ALG13 ALG14 ALG1L2 ALG1L9P ALG2 ALG3 ALG5 ALG6 ALG8 ALG9 ALKAL1 ALKAL2 ALKBH1 ALKBH2 ALKBH3 ALKBH4 ALKBH6 ALKBH7 ALKBH8 ALLC ALMS1 ALOX12
ALOX12B ALOX15 ALOX5 ALOXE3 ALYREF AMACR AMBP AMBRA1 AMD1 AMDHD1 AMDHD2 AMER1 AMFR AMH AMIGO2 AMIGO3 AMMECR1 AMMECR1L AMN AMN1 AMN1-AS1 AMOTL1 AMOTL2 AMPD2 AMPD3
AMT AMZ1 AMZ2 AMZ2P1 ANAPC1 ANAPC10 ANAPC11 ANAPC13 ANAPC15 ANAPC16 ANAPC2 ANAPC4 ANAPC5 ANG ANGEL1 ANGPTL4 ANGPTL6 ANGPTL8 ANHX ANK3 ANKAR ANKDD1A ANKEF1 ANKFY1 ANKHD1
ANKHD1-DT ANKHD1-EIF4EBP3 ANKIB1 ANKLE1 ANKLE2 ANKMY1 ANKMY2 ANKRA2 ANKRD10 ANKRD11 ANKRD11-AS2 ANKRD12 ANKRD13A ANKRD13B ANKRD13C ANKRD13C-DT ANKRD13D ANKRD16 ANKRD17 ANKRD17-DT ANKRD18B ANKRD19P ANKRD20A5P ANKRD23 ANKRD24
ANKRD27 ANKRD28 ANKRD31 ANKRD33B ANKRD33BP1 ANKRD34B ANKRD34C-AS1 ANKRD35 ANKRD36 ANKRD36C ANKRD37 ANKRD39 ANKRD40 ANKRD40CL ANKRD42 ANKRD42-DT ANKRD44 ANKRD45 ANKRD46 ANKRD52 ANKRD53 ANKRD54 ANKRD63 ANKRD65 ANKRD9
ANKS1A ANKS1B ANKS3 ANKS6 ANKZF1 ANLN ANO10 ANO3 ANO6 ANO7 ANO8 ANO9 ANP32A ANP32B ANP32E ANPEP ANTKMT ANTXR1 ANTXR2 ANTXRL ANXA11 ANXA2 ANXA2R-AS1 ANXA3 ANXA4
ANXA5 ANXA7 ANXA9 AOPEP AP000345.2 AP000347.2 AP000350.5 AP000547.3 AP000640.1 AP000692.2 AP000697.1 AP000721.2 AP000757.2 AP000763.4 AP000769.2 AP000781.1 AP000808.1 AP000879.2 AP000892.1 AP000894.4 AP000936.1 AP001005.3 AP001062.1 AP001062.2 AP001062.3
AP001065.2 AP001107.2 AP001107.3 AP001107.4 AP001107.5 AP001136.1 AP001160.2 AP001160.3 AP001178.1 AP001178.3 AP001266.2 AP001267.1 AP001267.2 AP001269.4 AP001363.2 AP001412.1 AP001432.1 AP001437.1 AP001453.1 AP001476.1 AP001610.3 AP001628.1 AP001893.3 AP001972.1 AP002433.1
AP002478.2 AP002770.1 AP002802.1 AP002807.1 AP002815.1 AP003068.1 AP003068.3 AP003071.3 AP003119.3 AP003306.2 AP003351.1 AP003354.2 AP003396.3 AP003419.2 AP003419.3 AP003467.1 AP003555.2 AP003900.1 AP004609.3 AP005120.1 AP005131.1 AP005264.1 AP005329.3 AP005432.2 AP005482.2
AP006287.2 AP006333.1 AP006621.1 AP006623.1 AP006748.1 AP007216.1 AP1AR AP1G1 AP1G2 AP1M1 AP1S2 AP1S3 AP2A1 AP2A2 AP2B1 AP2M1 AP2S1 AP3B1 AP3B2 AP3D1 AP3M1 AP3M2 AP3S1 AP3S2 AP4B1
AP4E1 AP4M1 AP4S1 AP5B1 AP5M1 AP5S1 AP5Z1 APAF1 APBA1 APBA2 APBA3 APBB2 APBB3 APC APC2 APCDD1 APCDD1L APEH APEX1 APEX2 APH1A APH1B API5 APIP APLF
APLN APLP1 APLP2 APMAP APOA1 APOB APOBEC3D APOC3 APOC4 APOE APOL2 APOL3 APOLD1 APOLTP APOM APOO APP APP-DT APPBP2 APPL1 APRT APTR APTX AQP11 AQP3
AQP4 AQP5 AQP5-AS1 AQP6 AQR ARAP1 ARAP2 ARAP2-AS1 ARB2A ARC ARCN1 AREG ARF1 ARF3 ARF4 ARF5 ARF6 ARFGAP1 ARFGAP2 ARFGAP3 ARFGEF2 ARFGEF3 ARFIP1 ARFIP2 ARFRP1
ARG2 ARGLU1 ARHGAP1 ARHGAP10 ARHGAP11A ARHGAP11B-DT ARHGAP12 ARHGAP17 ARHGAP20 ARHGAP21 ARHGAP22 ARHGAP23 ARHGAP24 ARHGAP25 ARHGAP26 ARHGAP27 ARHGAP28 ARHGAP29 ARHGAP29-AS1 ARHGAP31 ARHGAP31-AS1 ARHGAP32 ARHGAP33 ARHGAP39 ARHGAP4
ARHGAP40 ARHGAP42 ARHGAP44 ARHGAP45 ARHGAP5 ARHGAP8 ARHGAP9 ARHGDIA ARHGDIG ARHGEF1 ARHGEF10 ARHGEF10L ARHGEF11 ARHGEF12 ARHGEF16 ARHGEF17 ARHGEF17-AS1 ARHGEF18 ARHGEF19 ARHGEF2 ARHGEF2-AS2 ARHGEF25 ARHGEF26-AS1 ARHGEF28 ARHGEF3
ARHGEF37 ARHGEF39 ARHGEF4 ARHGEF4-AS1 ARHGEF40 ARHGEF6 ARHGEF7 ARHGEF9 ARID1A ARID1B ARID2 ARID3A ARID3C ARID4A ARID4B ARID5A ARIH1 ARIH2 ARIH2OS ARK2C ARK2N ARL1 ARL10 ARL13B ARL14EP
ARL15 ARL16 ARL2 ARL2-SNX15 ARL2BP ARL3 ARL4A ARL4C ARL4D ARL5AP3 ARL6 ARL6IP1 ARL6IP4 ARL6IP6 ARL8A ARL8B ARL8BP1 ARLN ARMC10 ARMC2 ARMC3 ARMC5 ARMC6 ARMC7 ARMC8
ARMC9 ARMH1 ARMH4 ARNT ARNT2 ARNT2-DT ARPC1A ARPC1B ARPC2 ARPC3 ARPC4 ARPC4-TTLL3 ARPC5 ARPC5L ARPIN ARPIN-AP3S2 ARPP19 ARPP21 ARRB1 ARRB2 ARRDC1 ARRDC1-AS1 ARRDC2 ARRDC3 ARRDC3-AS1
ARRDC4 ARSA ARSD ARSG ARSI ARSJ ARSK ART5 ARTN ARV1 ARVCF AS3MT ASAH1 ASAH2B ASAP1 ASAP2 ASAP3 ASB1 ASB13 ASB16 ASB16-AS1 ASB6 ASB7 ASB8 ASCC1
ASCC2 ASCC3 ASF1B ASGR1 ASGR2 ASH1L ASH2L ASIC1 ASIC3 ASIC4 ASL ASNS ASNSD1 ASPA ASPDH ASPG ASPH ASPHD1 ASPNAT ASPSCR1 ASRGL1 ASS1 ASTE1 ASTILCS ASTN2
ASXL1 ASXL2 ASZ1 ATAD1 ATAD2 ATAD2B ATAD3A ATAD3B ATAD3C ATAD5 ATAT1 ATCAY ATE1 ATF1 ATF3 ATF4 ATF5 ATF6B ATF7 ATF7-NPFF ATF7IP ATF7IP2 ATG10 ATG101 ATG12
ATG13 ATG14 ATG16L1 ATG16L2 ATG2A ATG2B ATG3 ATG4A ATG4B ATG4D ATG5 ATG7 ATG9A ATG9B ATIC ATL1 ATL2 ATM ATMIN ATN1 ATOH1 ATOH8 ATOSA ATOSB ATP10D
ATP11A ATP11B ATP11C ATP13A1 ATP13A2 ATP13A4 ATP1A1 ATP1A1-AS1 ATP1B1 ATP1B3 ATP23 ATP2A1 ATP2A1-AS1 ATP2A2 ATP2A3 ATP2B1 ATP2B1-AS1 ATP2B2 ATP2C1 ATP4A ATP4B ATP5F1A ATP5F1B ATP5F1C ATP5F1D
ATP5F1E ATP5IF1 ATP5MC2 ATP5MC3 ATP5MF ATP5MF-PTCD1 ATP5MG ATP5MJ ATP5MK ATP5PB ATP5PD ATP5PF ATP5PO ATP6AP1 ATP6AP1-DT ATP6V0A1 ATP6V0A2 ATP6V0A4 ATP6V0B ATP6V0C ATP6V0D1 ATP6V0D1-DT ATP6V0E1 ATP6V0E2 ATP6V0E2-AS1
ATP6V1A ATP6V1B1-AS1 ATP6V1B2 ATP6V1C1 ATP6V1C2 ATP6V1D ATP6V1E1 ATP6V1E2 ATP6V1F ATP6V1G1 ATP6V1H ATP7A ATP7B ATP8B1 ATP8B1-AS1 ATP8B3 ATP8B4 ATP8B5P ATP9A ATP9B ATPAF1 ATPAF2 ATPSCKMT ATR ATRAID
ATRN ATRNL1 ATRX ATXN1 ATXN1L ATXN2 ATXN2-AS ATXN2L ATXN7 ATXN7L1 ATXN7L2 ATXN7L3 ATXN7L3B AUH AUNIP AUP1 AURKA AURKAIP1 AURKB AURKC AVL9 AVP AVPI1 AVPR1A AVPR2
AXDND1 AXIN1 AXIN2 AXL AZI2 AZIN1 AZIN2 AZU1 B2M B3GALNT1 B3GALNT2 B3GALT4 B3GALT6 B3GALT9 B3GAT2 B3GAT3 B3GLCT B3GNT2 B3GNT3 B3GNT4 B3GNT5 B3GNT7 B3GNT8 B3GNT9 B4GALNT1
B4GALNT2 B4GALNT4 B4GALT1 B4GALT2 B4GALT3 B4GALT4 B4GALT5 B4GALT6 B4GALT7 B9D1 B9D2 BABAM1 BABAM2 BACC1 BACE1 BACE2 BACH2 BAD BAG1 BAG2 BAG3 BAG5 BAG6 BAHCC1 BAHD1
BAIAP2 BAIAP2-DT BAIAP2L1 BAIAP2L2 BAIAP3 BAMBI BANF1 BANP BAP1 BARD1 BARHL1 BARX2 BASP1 BATF3 BAX BAZ1A BAZ1A-AS1 BAZ1B BAZ2A BAZ2B BBC3 BBIP1 BBLN BBLNP1 BBOF1
BBS1 BBS10 BBS12 BBS2 BBS4 BBS5 BBS7 BBS7-DT BBS9 BBX BCAM BCAN BCAP29 BCAP31 BCAR1 BCAR3 BCAS1 BCAS3 BCAS4 BCAT1 BCAT2 BCCIP BCDIN3D BCDIN3D-AS1 BCKDHA
BCKDK BCL10 BCL11A BCL11B BCL2 BCL2L1 BCL2L11 BCL2L12 BCL2L13 BCL2L2 BCL2L2-PABPN1 BCL3 BCL6 BCL6B BCL7A BCL7B BCL7C BCL9 BCL9L BCLAF1 BCOR BCORL1 BCR BCRP8 BCS1L
BDH1 BDKRB2 BDNF BDNF-AS BDP1 BEAN1 BECN1 BEGAIN BEND3 BEND5 BEND6 BEST3 BET1 BET1L BEX4 BFAR BFSP1 BGLAP BHLHA15 BHLHE23 BHLHE40 BHLHE40-AS1 BHLHE41 BHMT BHMT2
BICD1 BICD2 BICDL1 BICDL2 BICRA BICRA-AS2 BICRAL BIN1 BIN3 BIRC2 BIRC3 BIRC5 BIRC6 BIRC8 BISPR BIVM BKGD BLACAT1 BLACE BLCAP BLM BLMH BLOC1S1 BLOC1S2 BLOC1S3
BLOC1S4 BLOC1S5 BLOC1S5-TXNDC5 BLOC1S6 BLTP1 BLTP2 BLTP3B-DT BLVRA BLVRB BMAL1 BMERB1 BMF BMI1 BMP1 BMP2K BMP2K-DT BMP4 BMP6 BMP7 BMPER BMPR1A BMPR2 BMS1 BMS1P17 BMS1P4
BMS1P4-AGAP5 BNIP1 BNIP2 BNIP3 BNIP3L BNIP3P1 BOD1 BOD1L1 BOLA1 BOLA2P3 BOLA3 BOLA3-DT BOLL BOP1 BORA BORCS5 BORCS7 BORCS8 BPGM BPHL BPIFB2 BPIFB4 BPIFB9P BPTF BRAF
BRAP BRAT1 BRCA1 BRCA2 BRD1 BRD10 BRD2 BRD3 BRD3OS BRD4 BRD8 BRD9 BRF1 BRF2 BRI3 BRICD5 BRIP1 BRIX1 BRK1 BRME1 BRMS1 BRMS1L BROX BRPF1 BRPF3
BRSK1 BRSK2 BRWD1 BSCL2 BSG BSN BSN-DT BST2 BTAF1 BTBD1 BTBD10 BTBD16 BTBD19 BTBD2 BTBD3 BTBD6 BTBD7 BTBD9 BTD BTF3 BTF3L4 BTG1 BTG2 BTG2-DT BTG3
BTN2A1 BTNL12P BTRC BUB1 BUB1B BUB3 BUD13 BUD13-DT BUD23 BUD31 BX255925.1 BX284668.6 BX322557.1 BX323046.1 BX539320.1 BYSL BZW1 BZW1-AS1 BZW2 C10orf143 C10orf67 C10orf88 C10orf88B C10orf95 C10orf95-AS1
C11orf21 C11orf24 C11orf58 C11orf68 C11orf91 C11orf96 C11orf97 C11orf98 C12orf57 C12orf60 C12orf75 C12orf76 C14orf119 C14orf93 C15orf40 C15orf61 C15orf62 C16orf46 C16orf86 C16orf89 C16orf95 C16orf95-DT C17orf100 C17orf58 C17orf67
C17orf75 C18orf32 C18orf54 C18orf63 C19orf12 C19orf25 C19orf33 C19orf38 C19orf44 C19orf47 C19orf48P C19orf53 C19orf67 C19orf73 C19orf81 C1D C1GALT1 C1GALT1C1 C1GALT1C1L C1GALT1P3 C1orf105 C1orf122 C1orf141 C1orf146 C1orf159
C1orf167 C1orf174 C1orf198 C1orf21 C1orf21-DT C1orf210 C1orf35 C1orf50 C1orf52 C1orf53 C1orf56 C1orf74 C1QBP C1QL4 C1QTNF1 C1QTNF12 C1QTNF5 C1QTNF6 C1R C1RL C1RL-AS1 C2 C20orf144 C20orf204 C20orf96
C21orf58 C21orf91 C21orf91-OT1 C22orf23 C22orf39 C22orf46P C2CD2 C2CD2L C2CD3 C2CD4A C2CD4C C2orf15 C2orf42 C2orf48 C2orf68 C2orf69 C2orf69P4 C2orf72 C2orf76 C2orf92 C3 C3orf18 C3orf38 C3orf49 C3orf52
C3orf80 C4orf33 C4orf36 C4orf46 C5AR1 C5orf15 C5orf22 C5orf24 C5orf47 C5orf52 C6orf118 C6orf132 C6orf136 C6orf141 C6orf47 C6orf52 C6orf62 C7orf25 C7orf57 C8G C8orf44 C8orf48 C8orf58 C8orf76 C8orf82
C8orf88 C9 C9orf163 C9orf43 C9orf47 C9orf78 C9orf85 CA10 CA11 CA12 CA13 CA14 CA15P1 CA2 CA4 CA5A CA5B CA5BP1 CA8 CA9 CAAP1 CAB39 CAB39L CABCOCO1 CABIN1
CABLES1 CABLES2 CABP1 CABP1-DT CABYR CACFD1 CACHD1 CACNA1A CACNA1B CACNA1D CACNA1G CACNA1G-AS1 CACNA1H CACNA1I CACNA2D1 CACNA2D4 CACNB1 CACNB2 CACNB3 CACNB4 CACNG1 CACNG2 CACNG4 CACTIN CACTIN-AS1
CACUL1 CACYBP CADM1 CADM2 CADM4 CADPS CAGE1 CALB1 CALB2 CALCA CALCB CALCOCO1 CALCOCO2 CALCR CALD1 CALHM2 CALHM6 CALM1 CALM2 CALM3 CALML4 CALML6 CALR CALR3 CALY
CAMK1 CAMK1D CAMK2A CAMK2B CAMK2D CAMK2G CAMK2N1 CAMK2N2 CAMK4 CAMKK1 CAMKK2 CAMKMT CAMKV CAMLG CAMSAP1 CAMSAP2 CAMSAP3 CAMTA1 CAMTA2 CAND1 CANT1 CANX CAP1 CAP1P2 CAP2
CAPG CAPN1 CAPN1-AS1 CAPN10 CAPN10-DT CAPN12 CAPN14 CAPN15 CAPN2 CAPN3 CAPN5 CAPN7 CAPN9-AS1 CAPNS1 CAPRIN1 CAPRIN2 CAPS CAPS2 CAPZA1 CAPZA2 CAPZB CARD14 CARD19 CARD8 CARD9
CARHSP1 CARHSP1-DT CARM1 CARMIL1 CARMIL2 CARMIL2P1 CARMIL3 CARNMT1 CARS1 CARS2 CARTPT CASC11 CASC2 CASC3 CASK CASKIN1 CASKIN2 CASP2 CASP3 CASP6 CASP7 CASP8AP2 CASP9 CASR CAST
CASTOR1 CASTOR3P CASZ1 CAT CATIP-AS1 CATSPER1 CATSPER2P1 CATSPER4 CATSPERD CATSPERE CATSPERG CATSPERQ CATSPERT CATSPERZ CAV1 CAV2 CAV2-DT CBARP CBFA2T2 CBFA2T3 CBFB CBL CBLL1 CBLN1 CBLN2
CBLN3 CBR1 CBR3-AS1 CBR4 CBX1 CBX2 CBX3 CBX3P2 CBX4 CBX5 CBX6 CBX7 CBX8 CBY1 CC2D1A CC2D1B CC2D2B CCAR2 CCBE1 CCDC102A CCDC102B CCDC106 CCDC107 CCDC110 CCDC112
CCDC116 CCDC117 CCDC12 CCDC121 CCDC122 CCDC124 CCDC125 CCDC126 CCDC127 CCDC13 CCDC136 CCDC137 CCDC138 CCDC14 CCDC142 CCDC144A CCDC144CP CCDC146 CCDC148 CCDC15 CCDC150 CCDC154 CCDC157 CCDC159 CCDC163
CCDC169 CCDC169-SOHLH2 CCDC17 CCDC170 CCDC171 CCDC174 CCDC175 CCDC178 CCDC18 CCDC181 CCDC183 CCDC186 CCDC187 CCDC188 CCDC191 CCDC194 CCDC200 CCDC22 CCDC24 CCDC25 CCDC27 CCDC28A CCDC28A-AS1 CCDC28B CCDC3
CCDC30 CCDC32 CCDC33 CCDC34 CCDC38 CCDC39-AS1 CCDC40 CCDC42 CCDC43 CCDC47 CCDC51 CCDC57 CCDC59 CCDC6 CCDC61 CCDC62 CCDC63 CCDC66 CCDC7 CCDC71 CCDC74BP1 CCDC77 CCDC78 CCDC8 CCDC81
CCDC82 CCDC83 CCDC85A CCDC85C CCDC86 CCDC86-AS1 CCDC88A CCDC88B CCDC88C CCDC88C-DT CCDC9 CCDC90B CCDC91 CCDC92 CCDC92B CCDC97 CCDC9B CCER2 CCHCR1 CCL20 CCM2 CCM2L CCN1 CCN2 CCN5
CCNA1 CCNB1 CCNB2 CCNC CCND1 CCND2 CCND3 CCNDBP1 CCNE1 CCNE2 CCNF CCNG1 CCNG2 CCNH CCNI CCNJ CCNJL CCNK CCNL1 CCNL2 CCNO-DT CCNP CCNY CCNYL1 CCNYL2
